nuclear membrane blebbing
Schizosaccharomyces pombe, PomBase single-locus phenotype annotations

A physical cellular phenotype observed in the vegetative growth phase of the life cycle in which one or both nuclear membrane(s) form blebs. Membrane blebbing usually leads to decreases in nuclear size and the nucleus:cytoplasm volume ratio.

Identifier: FYPO:0006928
Synonyms: nuclear membrane blebbing during vegetative growth
Parent terms: is a abnormal nuclear envelope morphology during vegetative growth

Genes whose perturbation gives this phenotype (2):
- lem2 (LEM domain nuclear inner membrane protein Heh1/Lem2): lem2delta (deletion, microscopy) PMID:31015410
- fin1 (NIMA-like serine/threonine protein kinase Fin1): fin1delta (deletion, microscopy) PMID:11927555
